Organism: Xenopus laevis
Source: Gene Ontology annotations
Aspect: biological process
Evidence codes: IEA electronic annotation; ISS sequence or structural similarity

Genes annotated directly (3):
- slc15a2.S (solute carrier family 15 member 2 S homeolog): acts upstream of or within, IEA
- slc15a4.L (solute carrier family 15 member 4 L homeolog): acts upstream of or within, ISS
- slc15a2.L (solute carrier family 15 member 2 L homeolog): acts upstream of or within, IEA

GO term: dipeptide import across plasma membrane
The directed movement of a dipeptide from outside of a cell, across the plasma membrane and into the cytosol.
Identifier: GO:0140206
Parent terms: is a dipeptide transmembrane transport; is a oligopeptide import across plasma membrane
